Ximelagatran Action Pathway
Homo sapiens, SMPDB, Enrichment Map gene sets

Identifier: SMP0000279

Genes (20):
COL1A1, F10, F11, F12, F13A1, F13B, F2, F3, F5, F7, F8, F9, FGA, FGB, FGG, GGCX, KLKB1, PLAT, PLG, VKORC1
